Organism: Homo sapiens
Source: DisGeNET, all sources
Class: Disease or Syndrome

Score 0.1 to 0.3 (4):
- CACNA1S (calcium voltage-gated channel subunit alpha1 S)
- RYR1 (ryanodine receptor 1)
- TTN (titin)
- VCP (valosin containing protein)

Score below 0.1, mostly text-mined (4):
HMGCR, HLA-DQA1, ILF3, FKRP

Disease: Necrotizing myopathy
UMLS: C4024608
